Organism: Homo sapiens
Source: SynGO

Annotated genes (31):
- FARP1 (FERM, ARH/RhoGEF and pleckstrin domain protein 1): PMID 23209303 (cultneuron, confocal, rnai, overexpression)
- WNT7A (Wnt family member 7A): PMID 20530549 (cultneuron, confocal, rnai, overexpression, antagonist)
- LRFN5 (leucine rich repeat and fibronectin type III domain containing 5): PMID 20410109 (cultneuron, nonneuron, confocal, patchclamp, rnai, overexpression)
- MDGA2 (MAM domain containing glycosylphosphatidylinositol anchor 2): PMID 27608760 (intacttissue, cultneuron, nonneuron, confocal, patchclamp, knockout, overexpression)
- IL1RAPL2 (interleukin 1 receptor accessory protein like 2): PMID 21926414 (cultneuron, nonneuron, confocal, overexpression)
- WNT3A (Wnt family member 3A): PMID 19883499 (cultneuron, confocal, overexpression)
- LRFN4 (leucine rich repeat and fibronectin type III domain containing 4): PMID 20410109 (cultneuron, nonneuron, confocal, patchclamp, rnai, overexpression)
- CBLN1 (cerebellin 1 precursor): PMID 21410790 (cultneuron, confocal, overexpression); PMID 20395510 (intacttissue, cultneuron, nonneuron, em, confocal, patchclamp, knockout, overexpression)
- ARF6 (ARF GTPase 6): PMID 16672654 (cultneuron, confocal, rnai, overexpression)
- NRXN1 (neurexin 1): PMID 17360903 (cultneuron, confocal, overexpression)
- IL1RAP (interleukin 1 receptor accessory protein): PMID 22357843 (cultneuron, confocal, rnai, overexpression); PMID 22357843 (cultneuron, nonneuron, confocal, rnai, overexpression)
- NLGN2 (neuroligin 2): PMID 10892652 (cultneuron, nonneuron, confocal, overexpression)
- GRID2 (glutamate ionotropic receptor delta type subunit 2): PMID 20395510 (intacttissue, cultneuron, nonneuron, em, confocal, patchclamp, knockout, overexpression); PMID 21410790 (cultneuron, nonneuron, confocal, overexpression)
- CBLN2 (cerebellin 2 precursor): PMID 21410790 (cultneuron, confocal, generic, overexpression)
- NTRK3 (neurotrophic receptor tyrosine kinase 3): PMID 21262467 (intacttissue, cultneuron, confocal, overexpression)
- SLITRK2 (SLIT and NTRK like family member 2): PMID 23345436 (cultneuron, nonneuron, confocal, rnai, overexpression)
- LRRTM1 (leucine rich repeat transmembrane neuronal 1): PMID 19285470 (cultneuron, nonneuron, wffluo, overexpression)
- SLITRK1 (SLIT and NTRK like family member 1): PMID 23345436 (cultneuron, nonneuron, confocal, rnai, overexpression)
- SLITRK3 (SLIT and NTRK like family member 3): PMID 23345436 (cultneuron, nonneuron, confocal, rnai, overexpression); PMID 22286174 (intacttissue, cultneuron, confocal, patchclamp, knockout, rnai, overexpression)
- MDGA1 (MAM domain containing glycosylphosphatidylinositol anchor 1): PMID 28641112 (cultneuron, nonneuron, confocal, patchclamp, overexpression)
- LRRTM3 (leucine rich repeat transmembrane neuronal 3): PMID 26776509 (intacttissue, cultneuron, em, confocal, generic, generic, knockout, rnai, overexpression)
- NTNG2 (netrin G2): PMID 16980967 (cultneuron, nonneuron, confocal, overexpression)
- ATG9A (autophagy related 9A): PMID 27396362 (intacttissue, confocal, knockout)
- FZD1 (frizzled class receptor 1): PMID 19883499 (cultneuron, confocal, overexpression)
- CLSTN3 (calsyntenin 3): PMID 24613359 (intacttissue, cultneuron, nonneuron, confocal, patchclamp, rnai, overexpression)
- LRFN3 (leucine rich repeat and fibronectin type III domain containing 3): PMID 27480238 (cultneuron, nonneuron, confocal, patchclamp, ip, knockout, overexpression)
- GPC4 (glypican 4): PMID 23911103 (cultneuron, confocal, rnai, overexpression)
- NRG1 (neuregulin 1): PMID 20393464 (intacttissue, cultneuron, confocal, field, knockout, overexpression)
- LRRC4B (leucine rich repeat containing 4B): PMID 19252495 (cultneuron, confocal, patchclamp, rnai, overexpression)
- APP (amyloid beta precursor protein): PMID 19726636 (cultneuron, nonneuron, confocal, knockout, overexpression)
- IL1RAPL1 (interleukin 1 receptor accessory protein like 1): PMID 21926414 (cultneuron, nonneuron, confocal, overexpression)

Synaptic term: regulation of presynapse assembly
GO term: GO:1905606
